# ZNF780A (zinc finger protein 780A)

Organism: Homo sapiens
Source: ChEA3 tissue library, lymphatic
Content: genes co-expressed with the factor in samples of this tissue

Co-expressed genes (300):
ZNF780B, DOP1A, CHD6, BRWD1, SPG11, ZBTB37, DMXL1, ALG10B, B4GALNT2, ZNF776, ZNF678, RNF169, ATR, BIRC6, ZNF670-ZNF695, PUS7L, CYP46A1, VPS13C, CLASP2, PARP4, ZNF480, DDX6, UBE3A, ZNF417, ZNF525,
SCAF11, ZNF510, ATM, TBC1D5, RP11-174F8.1, TIGD1, MYCBP2, ZNF37A, ERVW-1, RP11-124L9.2, MGA, TAS2R3, USP45, USP34, TRAPPC3L, ATG2B, CEP350, ZNF252P, ZNF782, FBXO15, NCOR1, ZNF493, ERBIN, ZNF717, ZNF528,
RBM12B, CFAP69, SMG1, VPS13D, VPS13B, AC003989.4, CAPS2, RP5-1021I20.4, TUT7, VCPIP1, UBR1, EFHC1, CCNJP2, LRRC58, ZNF33BP1, SZT2, MBTD1, ALG11, CDC42EP3P1, NBEA, ADAM32, SCAND3P1, POTEC, ATP7A, LCOR,
AKAP10, ZNF12, ZNF841, ZNF852, PGBD2, MFN1, N4BP2L2, RIMBP3, DIP2B, SMCHD1, ATP5F1AP10, LTN1, GPATCH2L, PHIP, MED23, TEX35, AC003989.3, LRIG2, RALGAPA1, ZSCAN30, ATOSA, MTND5P5, CYB5R5, LEMD3, SNAPC3,
GADL1, SETX, VWA8, ZNF736, DENND4A, ARAP2, SMAD2, SRD5A1, RP1-315G1.1, RIC1, SMG1P1, BNIP3P26, ZNF621, TOGARAM1, ZNF254, ACAP2, VPS13A, SMG1P3, AKAP13, NUFIP2, ZNF559-ZNF177, ZNF708, CHD8, ZNF441, CCDC125,
RP11-39E3.4, ZNF160, ZNF28, UBR5, RP11-108A14.2, ZNF268, ZNF141, INTU, GTPBP10, HEMK2, RESF1, SECISBP2L, PURA, SNX18, TPRXL, ZBTB11, ZNF737, DOCK11, RP11-673D15.7, LRBA, MKLN1, AMN1, DNAJB14, NKTR, MBD5,
DDHD1, PTP4A1P3, BPTF, NBPF10, GNL3L, DDI2, RP11-641C17.3, NOPCHAP1, RP11-1264N5.1, ZNF546, ZNF236, BLTP1, ESCO1, ZNF544, PHF20L1, ZNF33A, MARCHF1, PHKB, WASH5P, SECISBP2, ARHGAP5, RP11-10O17.1, GTF2H2C, AP000347.2, SON,
TECRL, ZNF75BP, BNIP3P8, ZNF471, ZNF623, ZNF460, ZNF407, ZNF484, KDM5A, RP11-241F15.3, NDUFB4P6, DLG3, TRRAP, TMEM161B, ADGB, MLH3, ZNF107, NBPF19, USP9Y, CCDC169, ANK3, INVS, ZNF573, ZNF644, ZNF586,
AP4E1, ZNF233, SNX18P1Y, PRR14L, FRK, CHRNG, DTWD2, TASOR, BDP1, RPAP2, LRRC37A17P, TRAPPC10, ARF1P2, FBXW7, SLF2, ZNF37BP, RANBP2, TULP4, RP11-10L12.2, ARFGEF1, LNPEP, CFLAR, NBPF20, MED28, RGPD8,
CNTRL, GDAP2, IKZF3, ZFP30, RP3-405J10.5, XRN1, HERC1, CDK12, ZNF714, WDR33, TMEM14EP, CTD-2245F17.3, THADA, FAM13B, RP11-345P4.6, TAF1, RP11-313J2.1, YES1P1, MRPS10P1, CLN5, OMA1, GUSBP1, PGGT1B, MRE11, PLXNC1,
HMBOX1, GOLGA2P5, CDK13, SLC15A2, AF224669.3, PLEKHM3, ALMS1, DOCK8, UBR2, MYLK3, ZSCAN23, GCC2, NBPF9, HERC2, RP11-9J18.1, FRYL, AP000769.1, COL19A1, PHC3, EPS15, RICTOR, ATRX, BNIP3P25, NBPF14, ASH1L,
SCAF8, DENND1B, ZNF354C, FGF13, PTPN2P1, TTBK2, KRIT1, NIN, AC139103.1, MDN1, ZNF91, ZNF594, FBXL4, ZNF808, ERCC6L2, KRABD5, ORC2, MRPL42, MAP3K1, RP11-484L7.2, BTAF1, ANKRD20A8P, ZNF765, METTL25, RP11-646I6.3
